# Spermatogonial stem cell, Embryo

Organism: Homo sapiens
Source: CellMarker 2.0
Tissue: Embryo
Condition: normal

Marker genes (1):
- THY1 (Thy-1 cell surface antigen): experiment (PMID 29699310)

Cell Ontology: CL:0000089
Papers: Thy-1(+) cells isolated from adult human testicular tissues express human embryonic stem cell genes OCT3/4 and NANOG and may include spermatogonial stem cells. Reproductive medicine and biology 2009 (PMID 29699310)
